Gene list: medulloepithelioma
Species: Homo sapiens
Database: Harmonizome dataset DISEASES Text-mining Gene-Disease Association Evidence Scores
Set type: disease
Association: gene-disease associations from automated text-mining of biomedical literature
Measurement: association by text-mining

Genes (29):
DICER1, SYP, ENO2, NES, MAP2, GFAP, MAP1B, LIN28B, MAP4, MYOG, MATN3, OLIG2, RAF1, INA, NCAM1, SSTR2, B3GAT1, SMARCB1, PPP1R12A, RBFOX3, VIM, MAPT, KRT18, NOTCH1, SAG,
PTPRC, CALB2, MYCN, DNMT3B
